Disease: bullous pemphigoid
Species: Homo sapiens
Database: Rat Genome Database disease ontology annotations
Description: A pemphigoid that is characterized by large blisters.
Identifier: DOID:8506
Synonyms: autoimmune bullous skin disease
Parent terms: is a pemphigoid
Evidence codes: EXP inferred from experiment; IDA direct assay; IEP expression pattern; ISO sequence orthology; ISS sequence or structural similarity

Genes annotated directly (9):
- CCL26 (C-C motif chemokine ligand 26): IEP PMID:21881593
- CFB (complement factor B): ISO PMID:17024247
- COL17A1 (collagen type XVII alpha 1 chain): ISS from MouseDO
- CXCL8 (C-X-C motif chemokine ligand 8): EXP from CTD PMID:11359455; ISO from CTD PMID:11359455
- F2 (coagulation factor II, thrombin): IEP PMID:21488867
- ICAM1 (intercellular adhesion molecule 1): IEP PMID:1377725
- IL2 (interleukin 2): IDA PMID:1973607
- MMP9 (matrix metallopeptidase 9): ISO PMID:9687525
- VEGFA (vascular endothelial growth factor A): IEP PMID:7738351
